GO term: protein-tyrosine sulfotransferase activity
Species: Homo sapiens
Database: Gene Ontology annotations
Description: Catalysis of the reaction: 3'-phosphoadenosine 5'-phosphosulfate + protein tyrosine = adenosine 3',5'-bisphosphate + protein tyrosine-O-sulfate.
Identifier: GO:0008476
Synonyms: protein-tyrosine sulphotransferase activity
Parent terms: is a sulfotransferase activity; is a catalytic activity, acting on a protein
Aspect: molecular function
Evidence codes: EXP inferred from experiment; IBA biological aspect of ancestor; IDA direct assay; IEA electronic annotation; TAS traceable author statement

Genes annotated directly (2):
- TPST1 (tyrosylprotein sulfotransferase 1): enables, EXP PMID:28821720; IDA PMID:9501187; TAS PMID:9733778; TAS; 2 more
- TPST2 (tyrosylprotein sulfotransferase 2): enables, IDA PMID:23481380; IDA PMID:9733778; TAS; IEA; 1 more
